ADAMTS8
Homo sapiens, miEAA, miRTarBase mature

microRNAs (12):
- hsa-miR-190a-5p
- hsa-miR-190b-5p
- hsa-miR-335-3p
- hsa-miR-3926
- hsa-miR-4312
- hsa-miR-4475
- hsa-miR-4729
- hsa-miR-548s
- hsa-miR-5696
- hsa-miR-579-3p
- hsa-miR-664b-3p
- hsa-miR-6882-3p
